Organism: Mus musculus
Source: Gene Ontology annotations
Aspect: biological process
Evidence codes: IMP mutant phenotype

Genes annotated directly (1):
- Wnt9b (WNT family member 9B): acts upstream of or within, IMP PMID:16054034

Further genes annotated to more specific terms (2):
Pax2, Pax8

GO term: kidney rudiment formation
The developmental process pertaining to the initial formation of a kidney rudiment from unspecified parts. A kidney is an organ that filters the blood and excretes the end products of body metabolism in the form of urine.
Identifier: GO:0072003
Parent terms: is a anatomical structure formation involved in morphogenesis; part of kidney morphogenesis
Child terms with annotated genes: kidney field specification (2)
